ZNF710
Homo sapiens, miEAA, miRTarBase mature

microRNAs (23):
- hsa-miR-1207-5p
- hsa-miR-1249-5p
- hsa-miR-1321
- hsa-miR-17-3p
- hsa-miR-3150b-3p
- hsa-miR-320a-3p
- hsa-miR-4510
- hsa-miR-4722-5p
- hsa-miR-4736
- hsa-miR-4739
- hsa-miR-4756-5p
- hsa-miR-4763-3p
- hsa-miR-4779
- hsa-miR-4784
- hsa-miR-6127
- hsa-miR-6129
- hsa-miR-6130
- hsa-miR-6133
- hsa-miR-6797-5p
- hsa-miR-6868-5p
- hsa-miR-7106-5p
- hsa-miR-7150
- hsa-miR-765
